cellular response to lipid (GO:0071396)
Rattus norvegicus, miEAA, GO Annotations indirect mature

microRNAs (6):
rno-miR-206-3p rno-miR-132-3p rno-miR-542-3p rno-miR-203a-3p rno-miR-139-5p rno-miR-433-3p
